Gene set: distal arthrogryposis
Species: Homo sapiens
Database: Harmonizome dataset HPO Gene-Disease Associations
Description: A muscle tissue disease characterized by congenital joint contractures of hand and feet. (Human Disease Ontology, DOID_0050646)
Link: http://compbio.charite.de/hpoweb/showterm?id=HP:0005684
Set type: phenotype
Association: gene-phenotype associations by mapping disease genes to disease phenotypes
Measurement: association by data aggregation

Genes (9):
- MYH8 (myosin heavy chain 8)
- MYBPC1 (myosin binding protein C1)
- PIEZO2 (piezo type mechanosensitive ion channel component 2)
- TNNT3 (troponin T3, fast skeletal type)
- FIG4 (FIG4 phosphoinositide 5-phosphatase)
- MYH3 (myosin heavy chain 3)
- TPM2 (tropomyosin 2)
- TNNI2 (troponin I2, fast skeletal type)
- CHST14 (carbohydrate sulfotransferase 14)
